# PD227392

Organism: Homo sapiens
Source: Probes & Drugs

Targets (4):
- GAA (alpha glucosidase): biochemical pActivity 5.05
- KDM4E (lysine demethylase 4E): biochemical pActivity 4.6
- MAPK1 (mitogen-activated protein kinase 1): biochemical pActivity 4.4
- PKM (pyruvate kinase M1/2): biochemical pActivity 5.65
